Gene set: regulation of chromatin organization (GO:1902275)
Species: Caenorhabditis elegans
Database: WormEnrichr library GO Biological Process GeneRIF Predicted zscore
Set type: genes predicted for the term from their co-expression with genes already linked to it

Genes (200):
trcs-2, dog-1, rod-1, ppm-1.D, cdk-2, heri-1, K09E3.7, sgo-1, npp-10, F26G1.1, gon-14, pig-1, klp-19, sinh-1, zif-1, trr-1, wdr-5.3, lin-36, F23D12.2, glp-1, M03C11.3, gsox-1, tmem-131, par-3, C32D5.10,
wee-1.3, ztf-1, mip-2, lex-1, Y34D9A.7, lem-4, hsr-9, meg-2, luc-7L3, puf-8, smc-4, dhhc-8, set-5, R09A8.2, rig-4, Y73B3A.1, ect-2, snpc-4, brf-1, phf-10, plk-1, magu-1, sas-1, tbcd-1, C27F2.7,
F31F6.3, F19B10.5, gex-3, cyk-4, rad-54.L, hrpk-2, R119.1, lin-38, sftb-1, spd-1, zyg-9, dgtr-1, pole-1, npp-14, sqv-5, uba-2, W04A8.6, C16C8.12, pqn-59, cbd-1, hat-1, npp-3, wago-1, cip-2A, set-9,
ythc-2, orc-4, hira-1, msh-6, npp-7, Y48G1C.8, F31F6.2, dna-2, icp-1, bmk-1, apc-17, usp-48, duo-3, pold-1, F33E11.3, rmh-1, aspm-1, top-2, K12D12.5, hrpu-1, cmtr-1, T24B8.7, nemp-1, C28A5.1, coh-4,
Y57A10A.31, gon-4, scc-3, srgp-1, rsa-2, Y77E11A.7, hcp-4, Y43E12A.3, F52C6.3, rcor-1, citk-2, him-1, Y119C1A.1, npp-21, mask-1, pcmd-1, F31F6.1, B0511.12, npp-6, bltp-2, mcd-1, nos-3, met-2, wve-1, attf-3,
isw-1, H04D03.2, smc-3, ced-9, ztf-20, W09D6.1, orc-1, unc-40, mel-28, duo-1, arid-1, parp-1, tsct-2, ints-1, crml-1, apc-1, sur-2, snrp-200, rtel-1, npp-8, npp-15, emb-5, athp-2, nfi-1, athp-1,
gei-6, mut-7, him-6, glo-2, tra-2, hcp-1, C50F2.2, ama-1, let-711, ani-1, hcp-6, atm-1, smgl-2, efl-1, fcd-2, spin-4, nos-1, lin-13, F26F2.7, hrde-1, rga-3, R05H10.3, memi-1, citk-1, sin-3,
T16G12.6, C30G12.6, ubr-5, sumv-1, D1044.6, C50B6.3, gpa-16, mre-11, scc-1, deps-1, Y53F4B.9, par-4, lem-3, unc-71, sep-1, R07B7.2, prp-8, T19B4.5, apr-1, mcm-2, tim-1, nefr-1, smc-6, nmy-2, taf-6.2
